Gene list: axonal transport (GO:0098930)
Species: Caenorhabditis elegans
Database: WormEnrichr library GO Biological Process AutoRIF
Set type: genes linked to the term through PubMed papers that mention both

Genes (65):
arl-8, blos-1, blos-2, blos-8, blos-9, cdk-5, cdka-1, cha-1, che-3, coel-1, daf-16, daf-2, dhc-1, dlk-1, dnc-1, dnc-5, dnc-6, dylt-1, dyn-1, dyrb-1, egl-19, egl-3, hal-3, ida-1, ins-22,
klp-6, klp-7, kxd-1, let-92, lin-14, lrk-1, mec-17, mec-7, nduf-2.2, odr-10, osm-1, osm-3, osm-6, paa-1, pct-1, ptl-1, rab-3, rab-5, rad-8, ric-3, sam-4, sid-1, snb-1, snpn-1, sur-6,
unc-101, unc-11, unc-116, unc-16, unc-18, unc-33, unc-37, unc-4, unc-40, unc-44, unc-5, unc-6, unc-76, vab-8, ykt-6
